mitochondrial protein processing
Rattus norvegicus, Gene Ontology annotations

The peptide cleavage of mitochondrial proteins, including cleavage contributing to their import.

Identifier: GO:0034982
Parent terms: is a protein processing
Aspect: biological process
Evidence codes: IBA biological aspect of ancestor; IEA electronic annotation; ISO sequence orthology; ISS sequence or structural similarity

Genes annotated directly (9):
- Afg3l1 (AFG3 (ATPase family gene 3)-like 1): involved in, IBA; IEA
- Afg3l2 (AFG3 like matrix AAA peptidase subunit 2): acts upstream of or within, ISO | involved in, IBA; IEA; ISO
- Atp23 (ATP23 metallopeptidase and ATP synthase assembly factor homolog): involved in, IBA
- Oma1 (OMA1 zinc metallopeptidase): acts upstream of or within, ISO | involved in, ISS; IEA; ISO
- Parl (presenilin associated, rhomboid-like): involved in, ISO
- Potec (POTE ankyrin domain family, member C): involved in, IEA
- Spg7 (SPG7 matrix AAA peptidase subunit, paraplegin): involved in, IBA; IEA
- Stoml2 (stomatin like 2): involved in, ISS; IEA; ISO
- Yme1l1 (YME1-like 1 ATPase): involved in, ISS; IEA; ISO
